microRNA set: Ccdc36
Species: Mus musculus
Database: miEAA, miRTarBase mature

microRNAs (5):
mmu-miR-1960, mmu-miR-1971, mmu-miR-1981-5p, mmu-miR-3110-5p, mmu-miR-5125
